resistance to chemicals: decreased (hydroxyurea) (part 1 of 3)
Saccharomyces cerevisiae S288C, Saccharomyces Genome Database phenotype annotations

Parent terms: is a resistance to chemicals: decreased

Genes whose perturbation gives this phenotype (888):
- AAT2: null, systematic mutation set, moderate sensitivity PMID:14661025; null, systematic mutation set PMID:15239834; null, homozygous diploid, competitive growth PMID:16738548; 1 more
- ACC1: reduction of function, systematic mutation set PMID:23390603
- ACE2: null, systematic mutation set PMID:21179023
- ACF4: overexpression, systematic mutation set, exacerbates toxicity PMID:27693355
- ACP1: reduction of function, systematic mutation set PMID:23390603
- ACS2: reduction of function, systematic mutation set PMID:23390603; null, heterozygous diploid, systematic mutation set PMID:24360837; overexpression, systematic mutation set, exacerbates toxicity PMID:27693355
- ACT1: conditional, systematic mutation set PMID:23390603
- ADH1: null, systematic mutation set, weak sensitivity PMID:14661025
- AFT1 (DNA-binding transcription factor AFT1): null, systematic mutation set PMID:15239834; null, homozygous diploid, competitive growth PMID:16738548; overexpression, systematic mutation set PMID:27551064
- AIM32: null, classical genetics, HU sensitive; addition of 150 mM N-acetylcysteine did not restore growth PMID:34461091; reduction of function, classical genetics PMID:34461091
- AIM44: null, systematic mutation set PMID:21179023
- AKR1: null, systematic mutation set, moderate sensitivity PMID:14661025; null, homozygous diploid, systematic mutation set, moderate growth defect PMID:16729036; null, classical genetics PMID:17158920
- ALG13: reduction of function, systematic mutation set PMID:23390603
- ALG6: overexpression, classical genetics PMID:18617996; null, systematic mutation set PMID:21179023
- AMD1: null, systematic mutation set PMID:15239834
- ANP1: null, systematic mutation set PMID:15239834
- APC11: conditional, systematic mutation set PMID:23390603
- APQ12: null, systematic mutation set PMID:15239834; null, heterozygous diploid, systematic mutation set PMID:14718172
- APT1 (adenine phosphoribosyltransferase APT1): null, systematic mutation set PMID:15239834
- ARD1: null, systematic mutation set PMID:15239834
- ARF1: null, systematic mutation set PMID:21179023
- ARK1: overexpression, systematic mutation set, exacerbates toxicity PMID:27693355
- ARL1: null, systematic mutation set PMID:21179023
- ARL3: null, systematic mutation set PMID:21179023
- ARO1: null, homozygous diploid, competitive growth PMID:16738548
- ARO2: null, systematic mutation set, weak sensitivity PMID:14661025; null, homozygous diploid, competitive growth PMID:16738548
- ARP3: conditional, systematic mutation set PMID:23390603
- ARP4: conditional, classical genetics, permissive temperature (25°C) PMID:17395615; conditional, classical genetics, permissive temperature (30°C), decreased resistance and slightly impaired recovery from 200 mM HU PMID:17452364; reduction of function, systematic mutation set PMID:23390603
- ARP5: null, systematic mutation set PMID:15239834; null, homozygous diploid, systematic mutation set, strong growth defect PMID:16729036; null, classical genetics PMID:20190278
- ARP8 (Arp8p): null, systematic mutation set PMID:15239834; null, homozygous diploid, competitive growth PMID:16738548; null, classical genetics PMID:20190278; 2 more
- ASC1: null, systematic mutation set PMID:15239834; null, homozygous diploid, systematic mutation set, moderate growth defect PMID:16729036; null, homozygous diploid, competitive growth PMID:16738548; 1 more
- ASE1: null, systematic mutation set PMID:21179023
- ASF1: null, systematic mutation set, moderate sensitivity PMID:14661025; null, systematic mutation set PMID:15239834; unspecified, classical genetics PMID:15840725; 3 more
- ASH1: overexpression, classical genetics, increased sensitivity to genotoxic stress induced by treatment with hydroxyurea in a strain induced  PMID:42263676
- ASK1: reduction of function, classical genetics, increased HU sensitivity with loss of viability over time PMID:11799062; conditional, classical genetics, permissive temperature (25°C) PMID:19023403
- ATG21: null, systematic mutation set PMID:21179023
- ATP22: null, systematic mutation set PMID:15239834
- ATP5 (F1F0 ATP synthase subunit 5): null, systematic mutation set PMID:15239834
- AZF1: overexpression, systematic mutation set, exacerbates toxicity PMID:27693355
- BAS1: overexpression, systematic mutation set, exacerbates toxicity PMID:27693355
- BBP1: overexpression, systematic mutation set, exacerbates toxicity PMID:27693355
- BDF1: null, systematic mutation set, moderate sensitivity PMID:14661025; null, systematic mutation set PMID:15239834; null, homozygous diploid, systematic mutation set, strong growth defect PMID:16729036; 4 more
- BEM1: null, systematic mutation set, moderate sensitivity PMID:14661025; null, systematic mutation set PMID:15239834
- BEM2 (GTPase-activating protein BEM2): null, systematic mutation set PMID:15239834; null, systematic mutation set PMID:21179023
- BEM3: null, systematic mutation set PMID:21179023; overexpression, systematic mutation set, exacerbates toxicity PMID:27693355
- BEM4: null, systematic mutation set PMID:21179023
- BET2: reduction of function, systematic mutation set PMID:23390603
- BET3: reduction of function, systematic mutation set PMID:23390603
- BET4: overexpression, classical genetics PMID:18617996; reduction of function, systematic mutation set PMID:23390603
- BFR1 (Bfr1p): null, homozygous diploid, competitive growth PMID:16738548
- BIK1: overexpression, systematic mutation set, exacerbates toxicity PMID:27693355
- BIM1: null, systematic mutation set, weak sensitivity PMID:14661025; null, systematic mutation set PMID:15239834; null, systematic mutation set PMID:21179023; 3 more
- BLM10: null, systematic mutation set PMID:21179023; null, homozygous diploid PMID:22908043
- BMH1: null, homozygous diploid, competitive growth PMID:16738548
- BNI4: null, systematic mutation set PMID:21179023; overexpression, systematic mutation set, exacerbates toxicity PMID:27693355
- BNR1: null, systematic mutation set PMID:21179023
- BOI2 (Boi2p): overexpression, systematic mutation set, exacerbates toxicity PMID:27693355
- BOR1 (Bor1p): overexpression, systematic mutation set, exacerbates toxicity PMID:27693355
- BOS1: reduction of function, systematic mutation set PMID:23390603
- BRE1: null, classical genetics PMID:18069899; null, classical genetics PMID:30249596; null, classical genetics PMID:36912886; 1 more
- BRE2: null, systematic mutation set PMID:21179023
- BRE5 (Bre5p): null, homozygous diploid, competitive growth PMID:16738548; null, classical genetics PMID:18069899; null, systematic mutation set PMID:21179023
- BRL1: reduction of function, systematic mutation set PMID:23390603
- BRO1: null, systematic mutation set PMID:15239834
- BUB1: null, systematic mutation set, moderate sensitivity PMID:14661025; null, classical genetics, increased sensitivity to hydroxurea (HU) relative to wt; 0.005% oleate partially protects the null f PMID:32205408
- BUD16: null, classical genetics, slow growth and decreased viability PMID:17696614
- BUD25: null, systematic mutation set, moderate sensitivity PMID:14661025
- BUD30: null, systematic mutation set, weak sensitivity PMID:14661025
- BUD32: null, systematic mutation set PMID:15239834
- BYE1: null, systematic mutation set PMID:21179023
- CAC2: null, classical genetics PMID:16143623
- CAF40: null, systematic mutation set PMID:21179023
- CAT8 (DNA-binding transcription factor CAT8): overexpression, systematic mutation set PMID:27551064
- CBC2: null, systematic mutation set PMID:15239834; null, homozygous diploid, systematic mutation set, moderate growth defect PMID:16729036
- CBF2: overexpression, systematic mutation set, exacerbates toxicity PMID:27693355
- CCE1: null, systematic mutation set, weak sensitivity PMID:14661025
- CCR4: null, classical genetics PMID:12395202; null, systematic mutation set, moderate sensitivity PMID:14661025; null, systematic mutation set PMID:15239834; 3 more
- CCS1: null, systematic mutation set, weak sensitivity PMID:14661025; null, systematic mutation set PMID:21179023
- CDC10: null, systematic mutation set PMID:15239834
- CDC13: overexpression, systematic mutation set, exacerbates toxicity PMID:27693355
- CDC14: reduction of function, systematic mutation set PMID:23390603
- CDC36: null, classical genetics PMID:16275785
- CDC37: reduction of function, systematic mutation set PMID:23390603; reduction of function, classical genetics PMID:40902971
- CDC39 (CCR4-NOT core subunit CDC39): reduction of function, classical genetics PMID:16275785
- CDC40: null, systematic mutation set PMID:15239834; null, homozygous diploid, systematic mutation set, moderate growth defect PMID:16729036; null, classical genetics PMID:17158920
- CDC45: reduction of function, classical genetics, severe growth defect PMID:23382391
- CDC5: reduction of function, systematic mutation set PMID:23390603; overexpression, systematic mutation set PMID:27551064; overexpression, systematic mutation set, exacerbates toxicity PMID:27693355
- CDC55: null, classical genetics PMID:9001215; null, classical genetics PMID:32591482; reduction of function, classical genetics PMID:32591482
- CDC7: reduction of function, systematic mutation set PMID:23390603
- CDC73: null, systematic mutation set PMID:15239834; null, homozygous diploid, systematic mutation set, moderate growth defect PMID:16729036
- CDC8: conditional, systematic mutation set PMID:23390603; reduction of function, systematic mutation set PMID:23390603
- CDH1: overexpression, systematic mutation set, exacerbates toxicity PMID:27693355
- CHC1 (clathrin heavy chain): null, systematic mutation set PMID:15239834
- CHD1: null, systematic mutation set PMID:21179023; reduction of function, systematic mutation set PMID:34663920
- CHL1: null, systematic mutation set, weak sensitivity PMID:14661025; null, systematic mutation set PMID:15239834; null, systematic mutation set PMID:21179023; 2 more
- CHS3: null, heterozygous diploid PMID:18245329
- CHS5: null, systematic mutation set PMID:15239834; null, systematic mutation set PMID:21179023
- CIK1: null, systematic mutation set, moderate sensitivity PMID:14661025; null, systematic mutation set PMID:15239834; null, classical genetics PMID:17158920; 1 more
- CIN5 (Cin5p): overexpression, systematic mutation set, exacerbates toxicity PMID:27693355
- CKA2: null, systematic mutation set PMID:21179023
- CKB2: null, systematic mutation set PMID:21179023
- CKS1: null, classical genetics PMID:15467473
- CLA4: null, systematic mutation set PMID:15239834; null, homozygous diploid, competitive growth PMID:16738548; null, systematic mutation set PMID:21179023; 1 more
- CLB2: overexpression, systematic mutation set, exacerbates toxicity PMID:27693355
- CLB5: null, systematic mutation set PMID:15239834; null, systematic mutation set PMID:21179023
- CLC1 (clathrin light chain CLC1): null, systematic mutation set PMID:15239834
- CLF1: reduction of function, systematic mutation set PMID:23390603
- COA4 (Coa4p): null, systematic mutation set, moderate sensitivity PMID:14661025
- COG5: null, systematic mutation set PMID:21179023
- COG8: null, systematic mutation set PMID:21179023
- CQD2: overexpression, systematic mutation set, exacerbates toxicity PMID:27693355
- CSC1: overexpression, systematic mutation set, exacerbates toxicity PMID:27693355
- CSE2: null, systematic mutation set PMID:15239834
- CSG2: null, systematic mutation set PMID:21179023
- CSI2: overexpression, systematic mutation set, exacerbates toxicity PMID:27693355
- CSL4: reduction of function, systematic mutation set PMID:23390603
- CSM1 (Csm1p): null, homozygous diploid, competitive growth PMID:16738548
- CSM3: null, classical genetics PMID:16219777; null, systematic mutation set PMID:21179023
- CST6: overexpression, classical genetics, independent colony formation or colony size reduced relative to wildtype PMID:10454593; null, systematic mutation set PMID:15239834
- CST9: overexpression, classical genetics, independent colony formation or colony size reduced relative to wildtype PMID:10454593; overexpression, classical genetics PMID:18617996
- CTF18: null, classical genetics PMID:12912927; null, classical genetics PMID:17636314; null, systematic mutation set PMID:21179023
- CTF4: null, systematic mutation set, moderate sensitivity PMID:14661025; null, systematic mutation set PMID:15239834; null, classical genetics PMID:17158920; 1 more
- CTF8: null, systematic mutation set, weak sensitivity PMID:14661025; null, systematic mutation set PMID:15239834
- CTR1: null, homozygous diploid, competitive growth PMID:16738548
- CTR86: reduction of function, systematic mutation set PMID:23390603
- CTR9: null, classical genetics PMID:12395202
- CYB5 (Cyb5p): null, systematic mutation set PMID:15239834; null, homozygous diploid, competitive growth PMID:16738548
- CYM1: overexpression, systematic mutation set PMID:27551064
- DAL81: null, homozygous diploid, competitive growth PMID:16738548; null, systematic mutation set PMID:21179023
- DAM1: unspecified, classical genetics PMID:19023403
- DAP1: null, homozygous diploid, competitive growth PMID:16738548; null, homozygous diploid, systematic mutation set PMID:24360837
- DBF2: null, systematic mutation set, moderate sensitivity PMID:14661025; null, systematic mutation set PMID:15239834; null, homozygous diploid, competitive growth PMID:16738548; 1 more
- DBP6: reduction of function, systematic mutation set PMID:23390603
- DBP9: reduction of function, systematic mutation set PMID:23390603
- DCC1: null, systematic mutation set, moderate sensitivity PMID:14661025; null, systematic mutation set PMID:15239834; null, classical genetics PMID:17158920; 1 more
- DDC1: null, systematic mutation set, weak sensitivity PMID:14661025; null, systematic mutation set PMID:15239834; null, systematic mutation set PMID:21179023; 1 more
- DDE1: null, homozygous diploid, competitive growth PMID:16738548; null, homozygous diploid, systematic mutation set PMID:24360837
- DDI1: null, classical genetics, synthetic lethality in wws1Δ ddi1Δ double mutant when treated with 200 mM hydroxyurea PMID:32130911
- DEF1: null, systematic mutation set, strong sensitivity PMID:14661025; null, systematic mutation set PMID:15239834; null, classical genetics PMID:18069899
- DGK1: null, systematic mutation set PMID:21179023
- DHH1 (DExD/H-box ATP-dependent RNA helicase DHH1): null, systematic mutation set PMID:15239834; null, homozygous diploid, systematic mutation set, moderate growth defect PMID:16729036; null, homozygous diploid, competitive growth PMID:16738548
- DIA2: null, classical genetics PMID:17158920
- DIF1: null, classical genetics, moderate carbon stress (0.2% dextrose) PMID:21369983
- DMA1: overexpression, systematic mutation set, exacerbates toxicity PMID:27693355
- DNA2: overexpression, systematic mutation set PMID:27551064
- DOA1: null, systematic mutation set PMID:15239834
- DOA4: conditional, classical genetics, elevated temperature (36°C) PMID:14990574; null, homozygous diploid, systematic mutation set, strong growth defect PMID:16729036
- DOC1: null, systematic mutation set PMID:15239834
- DOP1: reduction of function, systematic mutation set PMID:23390603
- DPB2: reduction of function, classical genetics PMID:28107343
- DPB4: null, systematic mutation set PMID:21179023
- DSL1: reduction of function, systematic mutation set PMID:23390603
- DUG2: null, systematic mutation set, moderate sensitivity PMID:14661025
- DUN1: null, systematic mutation set, strong sensitivity PMID:14661025; null, systematic mutation set PMID:15239834; null, homozygous diploid, systematic mutation set, moderate growth defect PMID:16729036; 3 more
- DUR12: overexpression, systematic mutation set, exacerbates toxicity PMID:27693355
- DUT1 (bifunctional dITP/dUTP diphosphatase): reduction of function, systematic mutation set PMID:23390603
- EAF1 (Eaf1p): null, systematic mutation set, weak sensitivity PMID:14661025; null, classical genetics PMID:18069899; null, systematic mutation set PMID:21179023
- EAF3: null, systematic mutation set PMID:21179023
- EAF7: null, systematic mutation set PMID:21179023
- EAP1 (Eap1p): null, systematic mutation set, moderate sensitivity PMID:14661025; null, systematic mutation set PMID:15239834
- ECM22: overexpression, systematic mutation set, exacerbates toxicity PMID:27693355
- ECM23: overexpression, systematic mutation set PMID:27551064; overexpression, systematic mutation set, exacerbates toxicity PMID:27693355
- ECM25: null, classical genetics, fails to form colonies at 30 deg C on plates containing 200 mM hydroxyurea PMID:34010635
- ECM30 (Ecm30p): null, systematic mutation set PMID:15239834
- ECO1: conditional, classical genetics, permissive temperature (30°C) PMID:20703090; conditional, classical genetics, semi-permissive temperature (33°C), severely reduced growth on plates supplemented with hydroxyurea, a replication fork staller PMID:34897432
- EFG1: null, classical genetics PMID:16510898
- ELF1: null, systematic mutation set PMID:21179023
- ELG1: null, systematic mutation set PMID:21179023; null, classical genetics PMID:23624835
- ELM1 (serine/threonine protein kinase ELM1): null, systematic mutation set PMID:15239834; null, homozygous diploid, competitive growth PMID:16738548; null, systematic mutation set PMID:21179023
- ELO3: null, systematic mutation set PMID:15239834; null, systematic mutation set PMID:21179023
- ELP3: null, classical genetics PMID:16997324
- END3: null, systematic mutation set PMID:15239834; null, homozygous diploid, competitive growth PMID:16738548
- ERG10: null, heterozygous diploid, systematic mutation set PMID:24360837
- ERG11: conditional, systematic mutation set PMID:23390603
- ERG13: reduction of function, systematic mutation set PMID:23390603
- ERG2: null, systematic mutation set PMID:21179023
- ERG20: reduction of function, systematic mutation set PMID:23390603
- ERG24: null, homozygous diploid, systematic mutation set, strong growth defect PMID:16729036
- ERG27: reduction of function, systematic mutation set PMID:23390603
- ERG28: null, systematic mutation set, weak sensitivity PMID:14661025
- ERG3: null, systematic mutation set, moderate sensitivity PMID:14661025; null, systematic mutation set PMID:15239834; null, homozygous diploid, systematic mutation set, strong growth defect PMID:16729036; 2 more
- ERG4: null, systematic mutation set, weak sensitivity PMID:14661025; null, systematic mutation set PMID:15239834; null, homozygous diploid, systematic mutation set, strong growth defect PMID:16729036; 1 more
- ERG5: null, homozygous diploid, competitive growth PMID:16738548; null, systematic mutation set PMID:21179023
- ERG6: null, systematic mutation set, weak sensitivity PMID:14661025; null, systematic mutation set PMID:21179023
- ERG8: reduction of function, systematic mutation set PMID:23390603
- ERJ5: null, systematic mutation set, strong sensitivity PMID:14661025; null, systematic mutation set PMID:15239834; null, homozygous diploid, systematic mutation set, moderate growth defect PMID:16729036; 2 more
- ESC2: null, classical genetics, modestly sensitive PMID:18757937
- ESL2: overexpression, systematic mutation set, exacerbates toxicity PMID:27693355
- FAB1: null, systematic mutation set, moderate sensitivity PMID:14661025; null, systematic mutation set PMID:21179023
- FAF1: reduction of function, systematic mutation set PMID:23390603
- FAT1: null, systematic mutation set PMID:21179023
- FHL1: overexpression, systematic mutation set, exacerbates toxicity PMID:27693355
- FKH1: overexpression, systematic mutation set, exacerbates toxicity PMID:27693355
- FKH2: overexpression, systematic mutation set, exacerbates toxicity PMID:27693355
- FRE2: overexpression, systematic mutation set, exacerbates toxicity PMID:27693355
- FUN12: null, systematic mutation set, strong sensitivity PMID:14661025
- FUN30: null, systematic mutation set PMID:21179023
- FYV4: null, homozygous diploid, systematic mutation set, moderate growth defect PMID:16729036
- FYV6: null, systematic mutation set, strong sensitivity PMID:14661025
- FZO1: overexpression, systematic mutation set PMID:27551064
- GAL11: null, systematic mutation set, moderate sensitivity PMID:14661025
- GAT4: overexpression, classical genetics PMID:18617996
- GCD14: reduction of function, systematic mutation set PMID:23390603
- GCD2: reduction of function, systematic mutation set PMID:23390603
- GCN1: null, systematic mutation set PMID:21179023
- GCN20: null, systematic mutation set PMID:21179023
- GCN4: overexpression, systematic mutation set, exacerbates toxicity PMID:27693355
- GCN5: null, classical genetics PMID:26218133
- GCR2: null, homozygous diploid, systematic mutation set, moderate growth defect PMID:16729036; null, systematic mutation set PMID:21179023
- GCS1: null, systematic mutation set PMID:21179023
- GDS1: null, systematic mutation set PMID:21179023
- GEA2: overexpression, systematic mutation set PMID:27551064
- GEP4: null, systematic mutation set PMID:15239834
- GET1: null, systematic mutation set PMID:15239834; null, classical genetics PMID:18724936; null, systematic mutation set PMID:21179023
- GET2: null, systematic mutation set, strong sensitivity PMID:14661025; null, systematic mutation set PMID:15239834; null, homozygous diploid, systematic mutation set, moderate growth defect PMID:16729036; 2 more
- GET3: null, systematic mutation set PMID:21179023
- GGA1: null, systematic mutation set PMID:21179023
- GIP3 (protein phosphatase regulator GIP3): overexpression, systematic mutation set, exacerbates toxicity PMID:27693355
- GIS1: overexpression, systematic mutation set, exacerbates toxicity PMID:27693355
- GIS3: null, heterozygous diploid, systematic mutation set PMID:14718172
- GLC7 (type 1 serine/threonine-protein phosphatase catalytic subunit GLC7): unspecified, classical genetics, similar results obtained with glc7-129 (D137A, E138A) and gly7-132 (D165A, E166A, K167A) mutant stra PMID:19884341
- GLN4: reduction of function, systematic mutation set PMID:23390603
- GOS1: overexpression, classical genetics PMID:18617996
- GPI11: reduction of function, systematic mutation set PMID:23390603
- GPN2: conditional, classical genetics PMID:23267056; conditional, classical genetics, permissive temperature (25°C), increased susceptibility to genotoxic agent hydroxyurea PMID:39642114
- GPN3: conditional, classical genetics PMID:23267056
- GRR1: null, systematic mutation set, moderate sensitivity PMID:14661025; null, classical genetics PMID:17158920; overexpression, systematic mutation set, exacerbates toxicity PMID:27693355
- GSF2: null, systematic mutation set PMID:21179023
- GTA1: null, systematic mutation set PMID:21179023
- GTO3: null, heterozygous diploid, systematic mutation set PMID:14718172
- GTR1: null, systematic mutation set PMID:21179023
- GYP1: null, systematic mutation set PMID:21179023
- HAA1: overexpression, systematic mutation set, exacerbates toxicity PMID:27693355
- HCM1: null, systematic mutation set PMID:21179023
- HEH2: overexpression, systematic mutation set, exacerbates toxicity PMID:27693355
- HEL2: null, systematic mutation set PMID:15239834; null, homozygous diploid, competitive growth PMID:16738548
- HEM12: null, heterozygous diploid, systematic mutation set PMID:24360837
- HEM25: null, systematic mutation set PMID:15239834
- HFI1: null, classical genetics PMID:17158920; null, classical genetics, <10% growth relative to untreated cells PMID:18056469; null, classical genetics PMID:20190278
- HHF1 (histone H4): reduction of function, classical genetics PMID:33526454
- HHF2: reduction of function, classical genetics PMID:18458063
- HHT1: conditional, classical genetics, permissive temperature (30°C), strain carries deletions of the HHT1 and HHT2 genes encoding identical proteins; mutant histone H3 i PMID:21685365
- HHT2: conditional, classical genetics, permissive temperature (30°C), strain carries deletions of the HHT1 and HHT2 genes encoding identical proteins; mutant histone H3 i PMID:21685365; conditional, classical genetics, permissive temperature (30°C), experiments were done in an hht1 hhf1 null mutant background to reveal hht2 mutant phenotypes PMID:25711831
- HHY1: null, systematic mutation set, moderate sensitivity PMID:14661025
- HIR1: null, systematic mutation set PMID:21179023
- HIR2: null, systematic mutation set PMID:21179023
- HIR3: null, systematic mutation set PMID:21179023
- HMS1: overexpression, systematic mutation set, exacerbates toxicity PMID:27693355
- HOF1: null, systematic mutation set, moderate sensitivity PMID:14661025; null, homozygous diploid, systematic mutation set, moderate growth defect PMID:16729036; overexpression, systematic mutation set, exacerbates toxicity PMID:27693355
- HOM2: null, systematic mutation set PMID:15239834; null, classical genetics PMID:17606896
- HOM3: null, systematic mutation set PMID:15239834
- HOM6: null, systematic mutation set PMID:15239834; null, homozygous diploid, competitive growth PMID:16738548
- HPR1: null, classical genetics PMID:12395202; null, systematic mutation set PMID:15239834; null, homozygous diploid, systematic mutation set, strong growth defect PMID:16729036
- HPT1: null, systematic mutation set PMID:35239666
- HRD1: overexpression, systematic mutation set, exacerbates toxicity PMID:27693355
- HRR25 (serine/threonine protein kinase HRR25): null, classical genetics PMID:9012827
- HSL1: null, homozygous diploid, competitive growth PMID:16738548; null, systematic mutation set PMID:21179023
- HSL7 (protein arginine N-methyltransferase): null, systematic mutation set, moderate sensitivity PMID:14661025; null, homozygous diploid, competitive growth PMID:16738548
- HST3: null, systematic mutation set PMID:21179023
- HST4: overexpression, systematic mutation set PMID:27551064
- HTL1: null, systematic mutation set PMID:15239834; null, homozygous diploid, systematic mutation set, strong growth defect PMID:16729036; null, classical genetics PMID:17400406
- HTZ1 (histone H2AZ): null, systematic mutation set PMID:15239834; null, homozygous diploid, systematic mutation set, moderate growth defect PMID:16729036; null, classical genetics PMID:18726008
- HUG1: null, classical genetics, moderate carbon stress (0.2% dextrose) PMID:21369983
- HUL5: overexpression, systematic mutation set, exacerbates toxicity PMID:27693355
- HUR1: null, systematic mutation set PMID:15239834; null, classical genetics, Δhur1-A is deletion of portion of HUR1 that does not overlap with PMR1. The same strain showed less  PMID:28987344
- ICS3: null, classical genetics PMID:37164009
- IES2: null, large-scale survey PMID:10407277; null, classical genetics PMID:18211810; null, classical genetics, mild hypersensitivity PMID:23207916
- IES4: activation, classical genetics PMID:17693258; null, systematic mutation set PMID:21179023
- IES6: null, systematic mutation set, strong sensitivity PMID:14661025; null, systematic mutation set PMID:15239834; null, homozygous diploid, systematic mutation set, strong growth defect PMID:16729036; 1 more
- IFH1: reduction of function, systematic mutation set PMID:23390603
- ILV1: null, homozygous diploid, competitive growth PMID:16738548
- IML2: null, systematic mutation set PMID:15239834
- INM1: overexpression, systematic mutation set, exacerbates toxicity PMID:27693355
- INN1: reduction of function, systematic mutation set PMID:23390603
- INO80: null, classical genetics, hypersensitive PMID:23207916
- INP52: null, systematic mutation set PMID:21179023
- INP53: null, systematic mutation set PMID:21179023
- IPK1: null, systematic mutation set PMID:21179023
- IQG1: reduction of function, systematic mutation set PMID:23390603
- IRA2: null, systematic mutation set PMID:21179023
- IRC21: null, homozygous diploid, competitive growth PMID:16738548
- IRC3: overexpression, systematic mutation set, exacerbates toxicity PMID:27693355
- IRC8: null, large-scale survey PMID:10407277
- IRR1: unspecified, heterozygous diploid PMID:17229992; reduction of function, heterozygous diploid PMID:18617290
- ISC1 (inositol phosphosphingolipid phospholipase): null, systematic mutation set, weak sensitivity PMID:14661025; null, classical genetics PMID:19158081; null, systematic mutation set PMID:21179023; 2 more
- ISW2: null, systematic mutation set PMID:21179023
- IVY1: overexpression, systematic mutation set, exacerbates toxicity PMID:27693355
- IXR1: null, systematic mutation set PMID:15239834; null, homozygous diploid, competitive growth PMID:16738548
- KAP122: null, homozygous diploid, competitive growth PMID:16738548
- KAP95: overexpression, systematic mutation set PMID:27551064; overexpression, systematic mutation set, exacerbates toxicity PMID:27693355
- KAR1: overexpression, systematic mutation set, exacerbates toxicity PMID:27693355
